# Nasu-Hakola disease

Organism: Xenopus tropicalis
Source: Alliance of Genome Resources disease annotations
Evidence codes: IEA electronic annotation

A syndrome that is characterized by progressive presenile dementia and recurrent bone fractures due to polycystic osseous lesions of the lower and upper extremities that has material basis in homozygous mutation in the TYRO protein tyrosine kinase binding protein (TYROBP) gene on chromosome 19q13 or homozygous mutation in the triggering receptor expressed on myeloid cells 2 (TREM2) gene on chromosome 6p21.

Associated genes (1):
- tyrobp (transmembrane immune signaling adaptor TYROBP): implicated via orthology, IEA based on TYROBP (Hsa), Tyrobp (Mmu)

Identifier: DOID:0090112
Synonyms: brain-bone-fat disease; NHD; PLO-SL; PLOSL; PLOSL1; polycystic lipomembranous osteodysplasia with sclerosing leukoencephalopathy
Parent terms: is a syndrome; is a subacute sclerosing panencephalitis; is a Polycystic Lipomembranous Osteodysplasia with Sclerosing Leukoencephaly
